Gene set: Niraparib
Species: Homo sapiens
Database: Enrichr library MAGMA Drugs and Diseases
Set type: genes mapped to variants associated with a trait
Resource: https://github.com/nybell/drugsets/tree/main/DATA/GENESETS

Genes (9):
- ATM (ATM serine/threonine kinase)
- ATR (ATR checkpoint kinase)
- BRCA1 (BRCA1 DNA repair associated)
- BRCA2 (BRCA2 DNA repair associated)
- IDH1 (isocitrate dehydrogenase (NADP(+)) 1)
- PARP1 (poly(ADP-ribose) polymerase 1)
- PARP2 (poly(ADP-ribose) polymerase 2)
- PTEN (phosphatase and tensin homolog)
- SLFN11 (schlafen family member 11)
